15-oxoprostaglandin 13-reductase [NAD(P)+] activity
Canis lupus familiaris, Gene Ontology annotations

Catalysis of the reaction: 13,14-dihydro-15-oxo-prostaglandin E2 + NAD(P)+ = 15-oxoprostaglandin E2 + H+ + NAD(P)H.

Identifier: GO:0047522
Synonyms: (5Z)-(15S)-11alpha-hydroxy-9,15-dioxoprostanoate:NAD(P)+ delta13-oxidoreductase activity; 15-oxo-Delta(13)-prostaglandin reductase activity; 15-oxoprostaglandin 13-oxidase [NAD(P)+] activity; 15-oxoprostaglandin 13-oxidase activity
Parent terms: is a oxidoreductase activity, acting on the CH-CH group of donors, NAD or NADP as acceptor
Aspect: molecular function
Evidence codes: IBA biological aspect of ancestor; IEA electronic annotation

Genes annotated directly (3):
- PTGR1 (prostaglandin reductase 1): enables, IEA; IBA
- PTGR2 (prostaglandin reductase 2): enables, IEA
- PTGR3 (prostaglandin reductase 3): enables, IEA; IBA
